Compound: GW621581X
Species: Homo sapiens
Database: Probes & Drugs

Targets (9):
- ACVR1B (activin A receptor type 1B): inhibitor; biochemical pActivity 6.18
- AGPS (alkylglycerone phosphate synthase): inhibitor; biochemical pActivity 5.66
- CSNK1D (casein kinase 1 delta): inhibitor; biochemical pActivity 5.88
- CSNK1E (casein kinase 1 epsilon): inhibitor; biochemical pActivity 5.65
- ILK (integrin linked kinase): inhibitor; biochemical pActivity 5.7
- MAPK14 (mitogen-activated protein kinase 14): inhibitor; biochemical pActivity 5.99
- MAPKAPK2 (MAPK activated protein kinase 2): inhibitor; biochemical pActivity 5.97
- MDN1 (midasin AAA ATPase 1): inhibitor; biochemical pActivity 5.66
- TESK2 (testis associated actin remodelling kinase 2): inhibitor; biochemical pActivity 5.72
